# LACTB

Organism: Homo sapiens
Source: miEAA, miRTarBase mature

microRNAs (49):
hsa-miR-1224-3p hsa-miR-1234-3p hsa-miR-125a-3p hsa-miR-125b-5p hsa-miR-129-5p hsa-miR-1306-5p hsa-miR-1343-3p hsa-miR-1471 hsa-miR-1976 hsa-miR-203b-3p hsa-miR-217-5p hsa-miR-23a-5p hsa-miR-23b-5p hsa-miR-3652 hsa-miR-378a-5p hsa-miR-3934-5p hsa-miR-4279 hsa-miR-4297 hsa-miR-4418 hsa-miR-4430 hsa-miR-4505 hsa-miR-4635 hsa-miR-4680-5p hsa-miR-4722-3p hsa-miR-498-5p
hsa-miR-509-3-5p hsa-miR-509-5p hsa-miR-514a-3p hsa-miR-514b-3p hsa-miR-520g-3p hsa-miR-520h hsa-miR-5581-5p hsa-miR-5787 hsa-miR-640 hsa-miR-6727-3p hsa-miR-6742-3p hsa-miR-6747-3p hsa-miR-6778-3p hsa-miR-6783-3p hsa-miR-6790-3p hsa-miR-6807-3p hsa-miR-6821-3p hsa-miR-6842-3p hsa-miR-6852-5p hsa-miR-7107-5p hsa-miR-7158-3p hsa-miR-764 hsa-miR-891b hsa-miR-939-3p
